GO term: response to photooxidative stress
Species: Gallus gallus
Database: Gene Ontology annotations
Description: Any process that results in a change in state or activity of a cell or organism (in terms of movement, secretion, enzyme production, gene expression, etc.) as the result of a photooxidative stress, the light-dependent generation of active oxygen species. The process begins with detection of the stimulus and ends with a change in state or activity or the cell or organism.
Identifier: GO:0080183
Parent terms: is a response to oxidative stress
Aspect: biological process
Evidence codes: IEA electronic annotation

Genes annotated directly (1):
- NXNL1 (nucleoredoxin-like 1): involved in, IEA
